Organism: Rattus norvegicus
Source: Gene Ontology annotations
Aspect: biological process
Evidence codes: IEA electronic annotation; IMP mutant phenotype; ISO sequence orthology; ISS sequence or structural similarity

Genes annotated directly (7):
- Ghr (growth hormone receptor): involved in, IEA; ISO
- Sh3pxd2b (SH3 and PX domains 2B): involved in, IEA; ISO
- Ghrhr (growth hormone releasing hormone receptor): acts upstream of or within, ISO | involved in, IEA; ISO
- Sgip1 (SH3GL interacting endocytic adaptor 1): involved in, IMP PMID:15919751
- Ppib (peptidylprolyl isomerase B): involved in, IEA; ISO
- Gh1 (growth hormone 1): acts upstream of or within, ISO | involved in, ISO
- Ghsr (growth hormone secretagogue receptor): involved in, ISS; IEA; ISO

Genes annotated directly: acts upstream of or within, ISO (30):
Agt, Atp8a2, Bbs2, Bbs4, Bcl2, Celf1, Chd7, Creb1, Csf1, Dio3, Drd2, Flt3, Foxs1, Ghrh, Gpam, Gpr21, Hmga2, Hsf1, Igf2, Ikzf1, Mkks, Nipbl, Pex5, Pou1f1, Pou3f2,
Slc6a3, Sptbn4, Stat5a, Stat5b, Tshr

Genes annotated directly: involved in, ISO (4):
Ezr, Pls1, Smo, Vil1

GO term: positive regulation of multicellular organism growth
Any process that activates or increases the frequency, rate or extent of growth of an organism to reach its usual body size.
Identifier: GO:0040018
Synonyms: positive regulation of body growth; positive regulation of body size
Parent terms: is a regulation of multicellular organism growth; is a positive regulation of developmental growth; is a positive regulation of multicellular organismal process
Regulates: positively regulates multicellular organism growth
